Organism: Homo sapiens
Source: Enrichr library lncHUB lncRNA Co-Expression
Set type: genes whose expression correlates most with the named gene across public RNA-seq samples
Resource: https://amp.pharm.mssm.edu/lnchub/

Genes (100):
ABHD18 AKNA ANKHD1 ANKHD1-EIF4EBP3 ANKRD36 ANKRD36B ARL17A ARL17B ARRDC5 ATXN3 BIN2 BTBD18 C11orf65 C1orf162 C6orf163 CASP8 CATSPER2 CCDC200 CD160 CEP295 CRLF3 CWF19L2 CYLC2 DCLRE1C DCP1A
DUSP18 EBLN2 EVI2B FYB1 GAPT GOLGA6C HEATR9 HELB HOXB4 INO80D ITGAL KLRD1 KLRG1 KMT2A LCOR LILRA1 LRRC37A LRRC37A2 NCOR1 NFKBID NLRC3 NPIPB11 NPIPB12 NPIPB13 NPIPB3
NPIPB4 NPIPB5 NPIPB8 NUTM2G OR4K2 OR5W2 OR9Q1 PARP15 PHF11 PHIP PHYKPL PIAS1 POU2F1 POU2F2 POU5F2 PROP1 PRPF38B RBM25 RBM26 RC3H1 RHD RPA4 SAMD3 SCLT1 SLC35G3
SLC35G4 SLC35G5 SLFN12L SPDYE1 SPDYE16 SPDYE2 SPDYE21 SPDYE2B SPDYE5 SPDYE6 SREK1IP1 STK4 TAAR5 TAF3 TEX54 TMEM225 TNRC6B TRIM38 TSSK4 ZBTB7A ZC3HAV1 ZNF169 ZNF26 ZNF506 ZNF808

Gene set: SKAP1-AS1
